microRNA set: HHATL
Species: Homo sapiens
Database: miEAA, miRTarBase mature

microRNAs (1):
hsa-miR-335-5p
